# 6,7-dimethyl-8-ribityllumazine synthase activity

Organism: Arabidopsis thaliana
Source: Gene Ontology annotations
Aspect: molecular function
Evidence codes: IBA biological aspect of ancestor; IEA electronic annotation

Catalysis of the reaction: 3,4-dihydroxy-2-butanone-4-phosphate + 5-amino-6-ribitylamino-2,4(1H,3H)-pyrimidinedione = 6,7-dimethyl-8-ribityllumazine + phosphate.

Genes annotated directly (1):
- COS1 (6,7-dimethyl-8-ribityllumazine synthase / DMRL synthase / lumazine synthase / riboflavin synthase): enables, IEA; IBA

Identifier: GO:0000906
Parent terms: is a transferase activity, transferring alkyl or aryl (other than methyl) groups
